L-fuculose-phosphate aldolase activity
Escherichia coli K-12, Gene Ontology annotations

Catalysis of the reaction: L-fuculose 1-phosphate = (S)-lactaldehyde + glycerone phosphate.

Identifier: GO:0008738
Parent terms: is a aldehyde-lyase activity
Aspect: molecular function
Evidence codes: EXP inferred from experiment; IDA direct assay; IEA electronic annotation

Genes annotated directly (1):
- fucA (L-fuculose-phosphate aldolase): enables, IDA PMID:10821675; EXP PMID:11054289; EXP PMID:13898172; IEA
